Organism: Xenopus laevis
Source: Gene Ontology annotations
Aspect: biological process
Evidence codes: IEA electronic annotation

Genes annotated directly (2):
- grk1.L (G protein-coupled receptor kinase 1 L homeolog): acts upstream of or within, IEA
- grk1.S (G protein-coupled receptor kinase 1 S homeolog): acts upstream of or within, IEA

GO term: regulation of opsin-mediated signaling pathway
Any process that modulates the frequency, rate or extent of opsin-mediated signaling.
Identifier: GO:0022400
Synonyms: regulation of rhodopsin mediated signaling pathway; regulation of rhodopsin mediated signalling
Parent terms: is a regulation of G protein-coupled receptor signaling pathway; is a regulation of response to external stimulus
Regulates: regulates G protein-coupled opsin signaling pathway
